Organism: Homo sapiens
Source: GenCC gene-disease validity submissions

Genes (1):
- MAL (mal, T cell differentiation protein (MAL blood group)): moderate (autosomal recessive, PanelApp Australia) PMID:35217805

Disease: leukodystrophy, hypomyelinating, 28
Identifier: MONDO:0975833
